Organism: Caenorhabditis elegans
Source: Alliance of Genome Resources curated wild-type expression

Genes expressed here (1):
- unc-130 (Forkhead box protein unc-130): (Nematoda Life Stage, immunohistochemistry) PMID:11018015

Further genes annotated to more specific terms (33):
lov-1, tba-6, nlp-8, klp-6, avr-14, pkd-2, nphp-4, pros-1, unc-7, cil-7, nphp-2, osm-9, stam-1, osm-6, ccpp-1, sid-2, atp-2, daf-19, ttll-11, mab-21, flp-5, cysl-1, egl-46, mcm-3, dop-2,
nphp-1, enpp-1, cwp-5, cho-1, eat-4, unc-17, rig-6, mapk-15

Structure: HO neuron
Hook sensory neurons.
Identifier: WBbt:0005177
Parent terms: is a sensory neuron; is a ciliated neuron; part of hook sensillum
Child terms with annotated genes: HOB (30); HOA (10)
